Perinuclear theca
Homo sapiens, Enrichr library Jensen COMPARTMENTS

Set type: proteins located in a subcellular compartment
Resource: http://compartments.jensenlab.org/

Genes (44):
PRM1, CENPV, H2AC18, FABP9, CUL3, PLCZ1, H2BC21, WBP2NL, H2AC20, GOT2, CCIN, DPY19L2, GLUL, ACTRT2, PFN2, TNP2, RAB2B, ZFY, STAT4, CBL, CBLL2, CYP2E1, ACTRT1, GOPC, CYLC1,
ZPBP, CYLC2, PTMA, LMAN1, SERPINB10, CDIPT, RHOB, DTNB, SHKBP1, CBLL1, JAK1, ARPC1A, KPNA6, RAB2A, WBP2, PMP2, DNM2, VAPA, KLHL2
